# maintenance of lens transparency

Organism: Danio rerio
Source: Gene Ontology annotations
Aspect: biological process
Evidence codes: IMP mutant phenotype

A homeostatic process in which the lens is maintained in a highly refractive, transparent state to allow for optimal focusing of light on the retina.

Genes annotated directly (3):
- cryabb (crystallin, alpha B, b): acts upstream of or within, IMP PMID:38705506
- hsf4 (heat shock transcription factor 4): involved in, IMP PMID:31786107
- sec24c (SEC24 homolog C, COPII coat complex component): acts upstream of or within, IMP PMID:40131364

Identifier: GO:0036438
Synonyms: maintenance of ocular lens transparency; preservation of lens transparency
Parent terms: is a tissue homeostasis
